Organism: Homo sapiens
Source: Enrichr library lncHUB lncRNA Co-Expression
Set type: genes whose expression correlates most with the named gene across public RNA-seq samples
Resource: https://amp.pharm.mssm.edu/lnchub/

Genes (100):
ZCCHC9 SLC38A3 BTD ZNF582 HDAC5 ZC3H10 ZNF563 SERPIND1 TEX56P MBLAC2 SPATA9 NEK9 SARDH KLF15 CDPF1 AMBP CPN1 SGCD AGXT F2 GAMT APOC4-APOC2 MLANA GFM2 DELE1
MST1 GPANK1 TMEM220 PPT2 NR1I3 APBB3 DET1 CYP27A1 BORCS7 PAX3 USP51 LETMD1 PPP6R2 APOH ELAC1 ST3GAL6 ACBD4 FBXO7 GKAP1 MAPDA TMEM192 ST3GAL3 PIGBOS1 ZNF839 ADPRM
MTFR1L C10orf90 CLCN7 RSAD1 SMLR1 ALB OSGEPL1 MITF UBXN8 NFKBIL1 RWDD3 HEMK1 GALT UCK1 ZSCAN21 PROC STRADB RING1 ING5 SERPINC1 TUT1 SIRT4 ITIH1 CDNF LIAS
HACL1 DNAJC25 ZKSCAN3 HAGH APOC2 KNG1 SAT2 POLR3GL TRIM39 CATSPERE ITIH3 PHF1 CIRBP ZNF554 TLCD4-RWDD3 ST20-MTHFS ABCG5 FAHD2A STKLD1 XPC SLC25A42 MTHFS ADHFE1 COQ10A RAD17

Set: CKMT2-AS1
